Organism: Homo sapiens
Source: DisGeNET, all sources
Class: Disease or Syndrome

Score 0.3 or more (2):
- NEK1 (NIMA related kinase 1)
- C2CD3 (C2 domain containing 3 centriole elongation regulator)

Score 0.1 to 0.3 (2):
- OFD1 (OFD1 centriole and centriolar satellite protein)
- INTU (inturned planar cell polarity protein)

Score below 0.1, mostly text-mined (2):
TIMM8A GLI3

Disease: Mohr Syndrome
UMLS: C0026363
